Increased Circulating Cholesterol Level (MP:0005178)
Mus musculus, Enrichr library KOMP2 Mouse Phenotypes 2022

Set type: genes associated with a phenotype
Resource: https://www.mousephenotype.org/

Genes (176):
Brwd1, Prkra, Nup205, Slc7a2, Stx2, Ap2a2, Mcu, Snx6, Col5a1, Ap4m1, Trub2, Ggps1, Ago1, Ecrg4, Cdh9, Arrb2, Slc9a4, Tgfb1i1, Atp11c, Txndc11, Trh, Mdk, Cmpk2, Scarb1, Col4a5,
Nisch, Hspa5, Trip13, Gfpt1, Chrna7, Kctd1, Tm9sf4, Hbs1l, Fgl1, Rexo2, Snx15, Lepr, Serpinb2, Fbxo9, Mettl22, Aco2, Cyp17a1, Tfec, Bnip3, Usp12, Slc46a3, Stk32a, Sdc1, Adipor1, Fgf20,
Flvcr2, Plscr3, Ube2o, Lpcat2, Apoe, Fstl1, Hnf4a, Fgf10, Aspn, Map3k10, Cxcl9, Lrba, Aqp3, Clpp, Usp53, Ppil3, Fpr3, Ehd1, Rasal3, Atg2b, Sla2, Usp33, Ehmt1, Spryd3, Zmym4,
Usp46, Ankrd11, Tcaim, Nab1, Phf8, Smyd2, Eftud2, Taf2, Abcg8, Tbc1d5, Tchp, Reg3g, Rfc1, Cib2, Gde1, Arhgef38, Prdm12, Samd3, Dgkk, Rbl2, Tmem129, Ing5, Zc3h13, Rsbn1, Tmem9b,
Btbd9, Krt32, Kctd19, Stx6, Lrrk1, Rbm14, Clcnkb, Nrxn2, Banp, Abcg2, Mgst1, Nptn, Elmod2, Snx8, Ercc8, Cyp7a1, Prr5, Abcc2, Rxrg, Pdzk1, Grm3, Hdac1, Rab43, Elk3, Rnf144b,
Pdpn, Fndc7, Nr1h4, Ulk3, Cdc42, Ncapd3, Serpinb5, Tmc7, Agl, Trappc10, Dock10, Stt3b, Mettl16, Aspm, Gimap6, Pcsk2, Lca5l, Ift43, Sirt6, Obp2a, Ube2j1, Cyp19a1, Celsr1, Duoxa2, Mocos,
Cav1, Gemin4, Ube3c, Usp47, Cdca7l, Ldlr, Otud6a, Wnt1, Adprhl1, Unc5cl, Igfals, Aqp1, Bscl2, Cidec, Kat8, Dntt, Cntfr, Ampd2, Rnf25, Nodal, Plxnc1, Duox2, Cps1, Ptpn23, Slc24a4,
Entr1
